Organism: Homo sapiens
Source: ChEA3 tissue library, osteoblast
Content: genes co-expressed with the factor in samples of this tissue

Co-expressed genes (300):
AGBL5, PIM2, GMPR2, CADM4, BRD8, HERC5, INPP5D, DDX60, DDB2, IFNLR1, CCL2, DNAJC18, DHRS1, PSME1, HID1, LTA4H, RIGI, F11R, NPRL2, MYO5C, DMBT1, PTCD3, FMNL1, PTOV1, UCP2,
OAS1, FSD1, AIF1L, NFE2L3, ATPAF2, ANAPC7, NUP210, CYP2S1, IFIT3, RSAD2, IFIT1, SP100, APBB1, UBE2L6, JUP, KLHDC4, SNX1, ABI3, BTN2A2, EMID1, GCK, CHEK2, SLC38A3, SCN4B, NLRP3,
PML, REEP2, CKMT1A, MTA3, PLSCR1, OAS3, USP44, CDK5RAP1, RPS6KA1, ZYG11A, MX1, RPL7A, EBI3, ADAM8, KRT18, ARAP2, CYFIP2, HDAC3, CIAO1, THOC6, FUZ, PSMB9, USP18, INPP5J, VPS33A,
RPS3A, C1QL4, TNIP1, OAZ2, UQCC1, EEF1A1, UBD, PLS1, TMEM237, DDX47, UCKL1, ARRB2, MACROH2A1, NIPSNAP1, TP53, RP11-544M22.13, CSTF1, GABRD, OASL, H1-0, HERC6, HSD17B8, CASR, HACL1, PADI3,
EFNA1, OAS2, NUDT5, DENND2A, UGT3A2, PSMB8, HSDL2, GFRA3, SP110, HPCAL4, SDR39U1, H1-10, XAB2, CCNB1, GPR162, LARGE2, NDUFV1, HPCA, SALL2, MAP4K2, MRPL49, TUBB4A, DRD2, TMEM106C, RPS3,
IP6K2, IFI35, SLC37A4, NAA80, KCNAB3, TCEA2, TNFSF15, MICB, STOX1, LCE1B, RBBP7, IMPDH2, ARRB1, FOXA3, ETV4, NFKB2, OR7E11P, AC243790.1, HES7, B2M, NOD2, SAMHD1, DENND1C, NEDD4L, IFIT2,
SPINT1, FAM53C, FAM163A, PIH1D1, RBPMS2, UBB, NDUFA10, ILRUN, QARS, EEF1G, COG4, NHLH2, TSEN34, MRPL38, PRKAB1, CXCL5, USF1, ING4, TSPAN6, PLCXD2, ETNK2, TM7SF2, MYRF, SH3BP1, SCN5A,
NTPCR, CDC25C, METTL17, DNPEP, TDRKH, UBL7, TECR, WDR59, TRIM69, PCBP2, RPS6, CMTR1, NCAPD2, HMCES, RACK1, CUEDC2, SOX15, TMEM215, DRG2, LPAR3, GOT2, KLHDC3, SMPDL3B, PLAAT4, PDE2A,
GAPDH, CD82, PLEKHB1, SLC25A3, CLDN5, PM20D2, NIF3L1, NOSIP, PEX19, GTPBP1, PNPT1, AHCY, PICK1, POC1A, IL1A, DTNB, NRTN, TMEM38A, NAT14, NFKBIE, OSGEP, RPSA, TDRD7, PRKCQ, CDC20,
RPL13, TUSC2, WDR54, ALDH16A1, RPL23AP42, IRF7, SCRN2, CAPSL, IFIH1, MTCH1, UCK1, ISCA2, RFC5, DTX3L, FCMR, PKN3, COASY, HMMR, CIDEA, CLPSL2, XXBAC-BPG181B23.6, MAT2B, AURKB, BIRC5, KYAT1,
TYSND1, IRF3, RPS17P11, LLGL2, FOXE1, EXOSC2, IFI44, GUCY2D, GOLT1A, COQ8A, GALK1, CCL8, NELFCD, ISG15, RPL5, CPNE1, TSEN54, HAUS7, MFSD6L, RGL2, EED, MRPS18B, GPS1, NPFFR2, GTF3C5,
CLMN, CKMT1B, MTMR8, EIF4A1P10, CCT4, ACP6, ALDH7A1, SLAMF7, OSER1, NUDT21, B3GNT3, TUFM, GRHL3, ART5, HNRNPC, ABCG1, KCNG3, FETUB, OR2B6, RNF5, WRAP53, CREB3L4, MCIDAS, CSAG2, AURKA

Transcription factor: RFX5 (regulatory factor X5)
